# ZNF467 (zinc finger protein 467)

Organism: Homo sapiens
Source: ChEA3 tissue library, lymphatic
Content: genes co-expressed with the factor in samples of this tissue

Co-expressed genes (300):
TCEA2, ARHGEF10L, TRIM8, TMEM176B, HTRA1, EPHX1, RXRA, A2M, BLVRB, MAPRE3, CHRDL2, CDO1, SLC49A3, NHERF2, ARHGEF16, UBXN6, TGFBI, EVA1C, PCGF2, RBP1, MIR1199, MARK4, SLC2A8, OLFM2, DOK4,
THPO, FNDC4, PCDHGC3, SDC2, GPX4, PLEKHH3, CHRD, CFI, ZDHHC7, ZDHHC1, KCTD15, PRKACA, MTSS2, NME4, HAGH, GGT5, ZNF219, IL17RC, SLC16A14, HYAL1, ACSS3, ATN1, CRIP2, OLFML2B, CD99L2,
SEPTIN4, CPZ, SMOC1, CCDC92, RAB3IL1, FAM219A, SERPINF1, PLXNB1, OBSL1, ADSS1, RAB11FIP3, MMP15, HCFC1R1, ACADVL, WBP2, PLOD3, FGFR4, PC, SHARPIN, GCNT1P4, SLC6A12, COLEC11, GREM2, RRBP1, RP11-959F10.6,
FAM20C, MGST1, RILP, CITED4, NTHL1, ITIH4, ACBD4, SLC27A3, EFNA2, SLC2A4RG, CTIF, OR10J6P, PCYT2, ARSL, MST1, NOL3, PCK1, PAEP, SCARB1, KIFC3, NRBP2, ESRRA, ASPG, CDA, LCN1,
C5, DDRGK1, ADAMTS10, PLPPR2, SAT2, PAH, SERPING1, SOX13, CTB-96E2.2, POR, TNS2, C6, TCEA3, ASL, GPT, RP11-736N17.9, C3, HKDC1, HGD, PPARGC1A, ATP6V0C, PNKD, SORCS2, FGB, HYI,
BEX1, PCBD1, RIDA, OAT, MTND4P19, CCDC124, MUC13, RP11-350E12.4, SALL1, CLU, TRIP10, CPS1, SHROOM1, CTSF, NNMT, TRIM47, C11orf52, CYP4F12, CAMSAP3, KNDC1, SLC67A1-AS, SCYL1, CPLX2, ASS1, HAL,
KHK, CEBPB, APOE, F10, LTBR, C4BPB, F5, SLC47A1P1, VASN, RP11-336N8.2, TRIP6, SP5, SLC22A17, SPR, VTN, AKR1C3, SDC1, KAAG1, APCS, FBXO17, TMEM219, SDS, APOB, FKBP8, C2orf72,
HS6ST1, NPR3, SLC12A7, SHC2, RMDN3, CDC42EP1, RP11-336A10.7, AGFG2, ARG1, ADAMTSL5, SDCBP2, RP11-248B24.5, HPD, LRP3, ALDH4A1, TBX15, ZNF358, CTDSP1, PKDCC, MGAT4B, EXOC3L2, TMT1B, MTARC2, CRAT, SLC7A2,
VWA1, PEX14, TGFBR3L, CD14, ITIH3, TMEM176A, RP11-70K10.2, MGLL, MSRB1, BHMT2, TAT, GYG2, TRMT112P4, PROS1, GCKR, RP11-1113L8.2, FBXL21P, AKR1C2, FOXA2, RAP2CP1, PCSK1, RP5-966M1.6, LBP, RGL3, WDR13,
STMN2, SLC13A5, TRIM55, C4A, HSPB6, SLC25A23, TLE5, NGEF, ATOH8, ACNATP, EPN1, RP11-740C1.2, ABCC6, TNFAIP2, PLIN5, CPQ, CLRN3, ARHGEF11, TGM3, RPSAP70, RTL8B, GPT2, ABCC2, EFNA1, SERPINF2,
TMEM129, FAM174C, AGT, APOC1, AKR1C1, GOT1, SLC25A25, TOM1, DECR2, CLTB, RTKN, MAT1A, C4BPA, SEMA3B, SLC6A8, REEP6, PON2, GRB14, MAP3K11, RARRES2, RP11-158C21.3, DACT2, EPS8L2, PTOV1, PLA2G12B,
NDUFA3P4, TMEM161A, SMUG1P1, RABAC1, RP11-618I10.1, SLC67A1, IGFBP4, CNTFR, ACMSD, GLS2, GJB1, TSC2, DEFB1, NFIC, NAPRT, ANGPTL4, ITIH2, TRAF7, ECHDC2, ASB9, ALDH8A1, STX4, CYP4F3, ABCC6P1, PBLD
